Organism: Homo sapiens
Source: Harmonizome dataset HPO Gene-Disease Associations
Set type: phenotype
Association: gene-phenotype associations by mapping disease genes to disease phenotypes
Measurement: association by data aggregation

Genes (96):
- ABCC6 (ATP binding cassette subfamily C member 6)
- ADAMTS10 (ADAM metallopeptidase with thrombospondin type 1 motif 10)
- ADAMTSL2 (ADAMTS like 2)
- AGA (aspartylglucosaminidase)
- AGGF1 (angiogenic factor with G-patch and FHA domains 1)
- AIP (AHR interacting HSP90 co-chaperone)
- AKT3 (AKT serine/threonine kinase 3)
- ANK1 (ankyrin 1)
- ANKRD11 (ankyrin repeat domain 11)
- ARVCF (ARVCF delta catenin family member)
- B3GALT6 (beta-1,3-galactosyltransferase 6)
- B3GAT3 (beta-1,3-glucuronyltransferase 3)
- BAZ1B (bromodomain adjacent to zinc finger domain 1B)
- BCOR (BCL6 corepressor)
- BRAF (B-Raf proto-oncogene, serine/threonine kinase)
- C4A (complement C4A (Chido/Rodgers blood group))
- CBL (Cbl proto-oncogene)
- CBS (cystathionine beta-synthase)
- CCDC22 (CCC complex scaffolding subunit CCDC22)
- CCND2 (cyclin D2)
- CCNQ (cyclin Q)
- CHST3 (carbohydrate sulfotransferase 3)
- CLIP2 (CAP-Gly domain containing linker protein 2)
- COL1A1 (collagen type I alpha 1 chain)
- COL1A2 (collagen type I alpha 2 chain)
- COL2A1 (collagen type II alpha 1 chain)
- COL3A1 (collagen type III alpha 1 chain)
- COL5A1 (collagen type V alpha 1 chain)
- COL5A2 (collagen type V alpha 2 chain)
- COMT (catechol-O-methyltransferase)
- COX7B (cytochrome c oxidase subunit 7B)
- CRYAB (crystallin alpha B)
- DTNA (dystrobrevin alpha)
- ELN (elastin)
- FBLN5 (fibulin 5)
- FBN1 (fibrillin 1)
- FBN2 (fibrillin 2)
- FLNA (filamin A)
- FMR1 (fragile X messenger ribonucleoprotein 1)
- G6PC3 (glucose-6-phosphatase catalytic subunit 3)
- GBA1 (glucosylceramidase beta 1)
- GJA1 (gap junction protein alpha 1)
- GLA (galactosidase alpha)
- GP1BB (glycoprotein Ib platelet subunit beta)
- GTF2I (general transcription factor IIi)
- GTF2IRD1 (GTF2I repeat domain containing 1)
- HCCS (holocytochrome c synthase)
- HGD (homogentisate 1,2-dioxygenase)
- HIRA (histone cell cycle regulator)
- HLA-B (major histocompatibility complex, class I, B)
- HRAS (HRas proto-oncogene, GTPase)
- IDUA (alpha-L-iduronidase)
- IL10 (interleukin 10)
- IL12RB2 (interleukin 12 receptor subunit beta 2)
- IL23R (interleukin 23 receptor)
- IRX5 (iroquois homeobox 5)
- KRAS (KRas proto-oncogene, GTPase)
- LIMK1 (LIM domain kinase 1)
- LMNA (lamin A/C)
- LTBP2 (latent transforming growth factor beta binding protein 2)
- MEFV (MEFV innate immunity regulator, pyrin)
- MYH7 (myosin heavy chain 7)
- NKX2-5 (NK2 homeobox 5)
- NOD2 (nucleotide binding oligomerization domain containing 2)
- NOTCH2 (notch receptor 2)
- PDSS1 (decaprenyl diphosphate synthase subunit 1)
- PIK3R2 (phosphoinositide-3-kinase regulatory subunit 2)
- PLOD1 (procollagen-lysine,2-oxoglutarate 5-dioxygenase 1)
- POLG (DNA polymerase gamma, catalytic subunit)
- PRDM16 (PR/SET domain 16)
- PRDM5 (PR/SET domain 5)
- PRKAR1A (protein kinase cAMP-dependent type I regulatory subunit alpha)
- PTPN11 (protein tyrosine phosphatase non-receptor type 11)
- RAF1 (Raf-1 proto-oncogene, serine/threonine kinase)
- RFC2 (replication factor C subunit 2)
- ROR2 (ROR family WNT receptor 2)
- RPS6KA3 (ribosomal protein S6 kinase A3)
- SCN5A (sodium voltage-gated channel alpha subunit 5)
- SH3PXD2B (SH3 and PX domains 2B)
- SKI (SKI proto-oncogene)
- SLC29A3 (solute carrier family 29 member 3)
- SMAD3 (SMAD family member 3)
- SMAD4 (SMAD family member 4)
- STAT4 (signal transducer and activator of transcription 4)
- TBL2 (transducin beta like 2)
- TBX1 (T-box transcription factor 1)
- TGFB2 (transforming growth factor beta 2)
- TGFBR1 (transforming growth factor beta receptor 1)
- TGFBR2 (transforming growth factor beta receptor 2)
- TLR4 (toll like receptor 4)
- TNXB (tenascin XB)
- UFD1 (ubiquitin recognition factor in ER associated degradation 1)
- VPS13B (vacuolar protein sorting 13 homolog B)
- VWF (von Willebrand factor)
- WASHC5 (WASH complex subunit 5)
- ZNF469 (zinc finger protein 469)

Set: abnormality of the atrioventricular valves
An abnormality of an atrioventricular valve. (Human Phenotype Ontology, HP_0006705)
Link: http://compbio.charite.de/hpoweb/showterm?id=HP:0006705
